# Ganglioglioma

Organism: Homo sapiens
Source: Enrichr library Rare Diseases GeneRIF Gene Lists
Set type: genes associated with a disease
Resource: https://www.ncbi.nlm.nih.gov/gene/about-generif

Genes (38):
- TNR (tenascin R)
- MVP (major vault protein)
- MGMT (O-6-methylguanine-DNA methyltransferase)
- BCL2L1 (BCL2 like 1)
- NKX2-1 (NK2 homeobox 1)
- PTBP1 (polypyrimidine tract binding protein 1)
- SV2A (synaptic vesicle glycoprotein 2A)
- CCNA2 (cyclin A2)
- LRP12 (LDL receptor related protein 12)
- CCNB1 (cyclin B1)
- FGFR1 (fibroblast growth factor receptor 1)
- CD34 (CD34 molecule)
- BCL2 (BCL2 apoptosis regulator)
- BAX (BCL2 associated X, apoptosis regulator)
- ALB (albumin)
- CREBBP (CREB binding lysine acetyltransferase)
- MTOR (mechanistic target of rapamycin kinase)
- CD44 (CD44 molecule (IN blood group))
- CDK1 (cyclin dependent kinase 1)
- BRAF (B-Raf proto-oncogene, serine/threonine kinase)
- TP53 (tumor protein p53)
- CSNK2A1 (casein kinase 2 alpha 1)
- MIR217 (microRNA 217)
- H3-3A (H3.3 histone A)
- HMMR (hyaluronan mediated motility receptor)
- CDK5R1 (cyclin dependent kinase 5 regulatory subunit 1)
- C9orf72 (C9orf72-SMCR8 complex subunit)
- DAB1 (DAB adaptor protein 1)
- GFAP (glial fibrillary acidic protein)
- IDH1 (isocitrate dehydrogenase (NADP(+)) 1)
- ATP1B2 (ATPase Na+/K+ transporting subunit beta 2)
- EGFR (epidermal growth factor receptor)
- MYB (MYB proto-oncogene, transcription factor)
- KCND2 (potassium voltage-gated channel subfamily D member 2)
- KIAA1549 (KIAA1549)
- PNOC (prepronociceptin)
- DCX (doublecortin)
- MIR146A (microRNA 146a)
